Organism: Homo sapiens
Source: Enrichr library Rare Diseases AutoRIF Gene Lists
Set type: genes associated with a disease
Resource: https://amp.pharm.mssm.edu/geneshot/

Genes (29):
- AMN (amnion associated transmembrane protein)
- BRAF (B-Raf proto-oncogene, serine/threonine kinase)
- C3 (complement C3)
- C5 (complement C5)
- CD34 (CD34 molecule)
- CDON (cell adhesion associated, oncogene regulated)
- ECD (ecdysoneless cell cycle regulator)
- GAN (gigaxonin)
- GLI1 (GLI family zinc finger 1)
- GLI2 (GLI family zinc finger 2)
- GNA11 (G protein subunit alpha 11)
- GNAQ (G protein subunit alpha q)
- HGF (hepatocyte growth factor)
- HRAS (HRas proto-oncogene, GTPase)
- INHA (inhibin subunit alpha)
- KDR (kinase insert domain receptor)
- KIT (KIT proto-oncogene, receptor tyrosine kinase)
- MAL (mal, T cell differentiation protein (MAL blood group))
- MITF (melanocyte inducing transcription factor)
- MSC (musculin)
- MTOR (mechanistic target of rapamycin kinase)
- NRAS (NRAS proto-oncogene, GTPase)
- POLE (DNA polymerase epsilon, catalytic subunit)
- REN (renin)
- SHH (sonic hedgehog signaling molecule)
- SRI (sorcin)
- TP53 (tumor protein p53)
- VIP (vasoactive intestinal peptide)
- ZIC1 (Zic family zinc finger 1)

Gene set: Neurocutaneous melanosis
